GO term: parallel actin filament bundle assembly
Species: Drosophila melanogaster
Database: Gene Ontology annotations
Description: Assembly of actin filament bundles in which the filaments are tightly packed (approximately 10-20 nm apart) and oriented with the same polarity.
Identifier: GO:0030046
Parent terms: is a actin filament bundle assembly
Child terms with annotated genes: microvillar actin bundle assembly (1)
Aspect: biological process
Evidence codes: IMP mutant phenotype

Genes annotated directly (2):
- jv (javelin): involved in, IMP PMID:21930794
- Src64B (Src oncogene at 64B): involved in, IMP PMID:11854310

Further genes annotated to more specific terms (1):
sn
